Set: Dentate gyrus, molecular layer
Species: Mus musculus (genes given as human orthologs)
Database: Harmonizome dataset Allen Brain Atlas Adult Mouse Brain Tissue Gene Expression Profiles
Description: The molecular layer of the dentate gyrus that is bounded by the pial surface superficially and the dentate gyrus granule cell layer deep. It is divided into 2 or more sublayers. (Uber Anatomy Ontology, UBERON_0004679)
Set type: tissue
Association: gene-tissue associations by differential expression of gene across tissues
Measurement: gene expression by in situ hybridization

High expression (624):
YWHAB TFIP11 RPL22 CAMKK1 TASOR EIF3E CDH9 GLIS3 AUTS2 HEBP1 SH3GL1 PCDH20 PCGF6 SNRNP40 TDO2 PPFIA2 IL1R1 LCT ELK1 SLC39A6 RLF ANXA11 COX20 EPHA7 TNRC6C
SPNS2 QRICH1 EDEM2 IPPK KCTD4 CRLF1 BTBD3 RFX3 CPOX MMD2 EHD3 IL1RAP PRDM5 PIP5K1B RBM15 DSP SORBS1 DHX33 HNRNPAB ORAI2 LRRTM4 NTNG2 RNF19A MIB1 MFAP3
GMPPA C1QL2 RPS15A KCNJ6 KBTBD7 PROX1 AGO1 MAP3K4 CLOCK KLF13 SMOC2 WASF1 CYS1 CLSTN2 TNR MATR3 EIF4E3 TNIK C2CD5 DOCK10 FOXK1 NBEA KCNG3 MAPK3 SIPA1L3
MRTFA NMT1 PAQR9 SPATA2 RRAS2 CHTF8 IQGAP2 VPS13C NSD3 PPP1R1A RPL7 YIPF1 VCF1 ROGDI RPS14 GSE1 NCOR1 CARMIL1 CERS6 GRIN2A ZFPM2 FHIP1A MTMR12 TNFRSF25 CNNM1
CLVS2 PLEKHA2 NUP188 NFIB LYST CBLB RASAL2 CPSF6 SMAD3 NOP58 CCDC85A NAA40 C21orf91 CDC23 NR3C2 MSL2 DAPK1 TNKS2 GNG10 FAM135B CDK12 CDK14 TRPC6 SLC26A4 UNC5A
FBXO34 LRATD1 BTBD9 TLE1 ABI1 EIF4A1 HDAC1 LINGO2 MINDY3 MTMR1 FYN AKT3 CYTH1 RPS10 EHD1 EDC4 SKIC8 FAT4 CTTN SIRAL2 ELP2 GALNT17 GGA1 SNTB2 SLC4A7
TCP11L2 SLC7A14 CYP7B1 PITPNM2 CUL9 RNF114 TRIM44 ISLR2 MAP3K2 CFP PORCN KCTD13 SBF1 AK5 PABPC1 ZFP90 FAM220A MPV17 ZKSCAN1 RAP2A SDCBP AHCYL2 CCBE1 NHSL1 ST7
RASL10A MTA2 TAOK1 PLPPR4 FBXO41 STX6 ARRB2 COG4 AMER3 BMS1 SERBP1 NET1 ARHGAP39 GABRB3 FYCO1 CIITA ZNF646 CTDSP2 SEMA5A ACAP2 SRSF10 PSME3 RNF4 RAB8B SAFB2
ZSWIM8 ZBTB16 PHF14 JPH1 FBXW11 NCOR2 ELFN2 XPR1 PLEKHG5 ELMO2 DPH1 TELO2 LGI1 RAB3IP FAM163B ITGA7 NAA35 ARPC2 GPD1 TSC2 ST6GALNAC3 CACNG8 GPC4 GLO1 SLIT3
ABHD17C RAPGEF5 RACK1 PIP5K1A UBE2E2 RAB11FIP2 RANBP6 ABCE1 SCN3B PIK3R2 ZHX2 SH3BP5 DGKH HAUS5 ADAMTS17 PGBD5 CSTF2T MTFR1L HTR4 CTDNEP1 RETREG2 SYNCRIP DERL1 NSUN7 PYGO1
CACNA1H ACTR3 MAP2K4 SP3 SLTM DLG4 SF3B3 SEC23IP CNKSR2 RPRD1A SLC44A5 KCTD6 MED25 SMARCAD1 XRN1 RHOB PCMTD2 RBM22 SYNPR STXBP6 IFT20 NT5C1A ARHGEF25 MED13 SOWAHA
PPP1R13B RIPOR1 TOR2A SGSM2 TADA1 RALGAPA2 EPHA4 NME7 TRIT1 PIM2 MTG2 RNF10 STIM2 DSCAML1 KAT7 CBX6 PPP6R3 WDR13 CADM2 POLR2A CDC42SE2 POMGNT1 TAB2 MAS1 STOX2
CTSA PCDH19 TFF1 SPINK8 RBM12B GFOD1 RBM10 RCHY1 SEC11A CRISPLD1 UPF1 PRR29 CERS1 PPP1R10 TUB FAM32A SLC25A51 HNRNPK CAMK2B TTC13 OGA MTDH CRTC1 SLC35F3 EID1
TOMM34 NCOA1 LRP1B POLG LRFN2 KDM7A SNTG1 SREK1 MARK2 FLAD1 TAFA2 MPDZ RPS17 ZSWIM4 NTF3 DLG3 MMP16 SLC66A2 WNT7B ECHDC2 CBFB PDE4DIP SPTBN1 CAMTA2 SHPRH
KPNA4 GPD2 PTPRA ERC2 MRPL11 MCM6 PRDM2 TIA1 DAGLA PDCD4 SUZ12 SYT14 GABRA5 KMT2C NADK PSMA1 ST18 ETF1 SLC36A2 ZEB2 RAPGEF2 DIMT1 ACVR1 KLHL3 FAM167A
IP6K1 B9D2 MED12L INTS6 GATAD2B DLGAP1 PPP1CB RPL11 YPEL4 ZNF189 EGLN1 DCAKD TRIM11 LIN7C ARSB MAZ SDCCAG8 MICAL2 SHISA6 PCCB CNBP TYK2 FOXO1 KSR1 PAPOLG
DYRK1B GGT7 ZMYND11 ACOT13 CLP1 SENP3 MAPK7 BTAF1 SLC29A4 STAG1 CXCL12 NPRL3 PCNX1 TENT4A KCTD12 FAAH WDR19 ZBTB20 NR4A3 CLK4 MYCL PABIR1 ADCY1 SNRPD1 SFSWAP
IP6K2 ZNF277 NSMF TMED9 KIFBP WDR26 DAB1 SYT17 DARS1 PABPC5 LIN37 VPS13B SKI HCFC2 TTC5 ABI2 CBFA2T3 PHIP ARL15 ZNF106 SSNA1 DDHD2 TIPE3 ARHGAP20 DOT1L
CA12 TMEM131L FERRY3 PER3 TOR1A RAMP1 H2AC4 GPC2 GTF2A1 MBD2 RAB40B ZNF644 KPTN SERTM1 EMG1 CDC26 EZH1 FAM117B NOCT LRRN2 NUP62 RHOT2 HSPA2 SRSF6 PPIB
NLGN3 CSNK1G1 MRI1 H2BC4 YTHDF1 ATP13A3 TMEM200A DCPS CEMIP SMARCD2 KIF1C ADAMTS20 ZNF668 ARFGEF3 UHRF2 CELF3 FAM216A DCC PSPC1 WDR12 DDN GPR161 INTS10 C8orf34 FRY
CSTF3 BRD2 DGKD MAP2K1 PTCHD4 TRPM3 SPIN1 TRRAP ANKS1B GNAQ ORC6 PKP2 PARP1 OTUB2 KDM4C NUDT13 UBE2B ROBO3 THAP11 ARPC1A ITCH SETD2 BPTF TGFB2 MED29
RNF182 EXD2 NFIA ZRANB1 IQCC ATP13A1 GDF1 MICALL1 MAP3K12 VSTM2B UBE2D1 STRN4 UBALD1 SIAH1 B4GALT4 NRP1 RIMBP2 GPBP1 RPS7 ARPC5 COQ8A SRCAP SUSD4 ADNP MRPL53
CSTF1 AK4 TNFAIP6 KCNS2 DLST MRPL30 NVL OLFM4 GNG2 SLC16A7 NDUFAF3 PCSK5 GOLGA2 BOP1 CTTNBP2NL NOTCH1 SYBU TPST1 KIAA0232 SMAD4 PALMD CHST15 BCL7A PWWP2A WDR77
SEC14L2 EYA1 THBS3 UBA2 SF3A3 NGF EPN2 PIK3CB CHRD JPT1 TARDBP BDNF FKBP5 KLK8 KHDRBS1 PARP6 TPM3 ARPC3 ZNF292 LONRF3 CDON CD8A SLC6A15 PTPRO CSNK1A1
H2BC17 DKC1 DPM1 CCDC43 TUBGCP2 NEU1 ABR RNF141 POLR2G FBXO21 DDX18 H2AC25 SLC9A2 RGS14 GRIA1 CDC27 DENND2B DGKG U2AF2 EIF3M RPL18A NSMCE3 THYN1 PI16

Low expression (486):
DNAH14, MMP27, EPB41L3, FKBP6, APC2, OMG, TAS2R41, RAP1GDS1, AANAT, NCAPG, GOT1, FLYWCH2, MYRF, NTRK2, PEX2, HGF, PDE6D, STXBP1, RIMS2, ITPR3, UCN3, MICAL3, SDF2, MT-ND3, RTL8B,
CHD6, SORCS1, KCNT1, SPOCK2, APP, IL36R, DMAC2, ALG14, HHATL, RNF138, MAP6, FGF12, GRIA4, MCF2, STMN2, RIPPLY3, HOXD8, TPH1, ZNF595, SCAMP3, IGSF21, TCEAL7, PAX7, PAIP2B, ART3,
SLC30A9, LIMS1, ABCA2, SCN9A, PTPRM, EFNA5, SMPD1, ANKRD2, NSUN6, BCL2, ATP6V1C1, CCDC81, HIP1R, GAP43, RORC, VPS37A, APBB1, LGMN, LOC81691, CDHR3, UXT, GHRL, GRM3, UTRN, DENND2C,
COL24A1, IFNAR1, SCRN1, MAT1A, CDYL2, PODXL2, STMN3, REEP5, DCT, HLX, ASTN2, BCAP31, HOXC6, CDH18, TCF25, TMEM45A, MTAP, COX6B1, ZNF516, BHMT2, LIPT1, EHF, SCG5, ARL2, PRKCA,
C1orf146, CHRM2, ADAMTS4, XPNPEP2, HSPA4L, CER1, GABRR1, VEGFB, NDUFA6, YDJC, OAS2, SLX4IP, SPOCK1, SLC13A1, TNFAIP3, SLC35A4, TLX2, SPMIP9, CLSTN3, SMIM20, FBXO3, MYH7, KIF5A, MYOT, NDN,
PRPF4, SULT4A1, P2RY14, NDUFC2, NTM, SESN3, SIRT2, C4orf33, UBR4, MMRN2, RABAC1, DRC4, PPWD1, NR5A1, SH2B2, ARHGDIG, SLC40A1, NAP1L2, SACK1B, RCAN2, CNTFR, TRAF5, ENPP2, HMGB4, FANCD2OS,
HDAC11, MRGPRD, FAM20C, KAZN, MMP20, FLII, LY96, HSF4, SCNN1G, SERPINA5, HAGHL, WDFY3, BIRC3, BMAL1, GARIN2, PLB1, GFI1, NUDT18, CADM4, DBH, COL16A1, DPP4, TMEM94, MAPK6, NHERF2,
P3H4, GNG11, MRGPRX2, KIAA0513, GALNT12, PIK3C2B, VMO1, DPYS, ADSS1, PLLP, CAMSAP3, RASSF2, TBC1D25, PLD1, SLC25A3, LRRC27, TIFA, ITGA2B, DUSP10, SRGAP2, CDH7, PRUNE2, MARS1, GOT1L1, CRABP1,
NTF4, RBM19, TMEM185A, FAM111A, TRPM2, SNX8, GNAT2, ATP6AP2, ZNF394, GOLGA4, CORO2A, PACC1, ELAVL2, EIF4G2, KIAA0930, ZNF639, NAP1L5, EML1, TIMM17A, ZDHHC12, SAMD3, PPP3R2, IFT27, TRIM66, PIERCE1,
AICDA, SGSM1, NUDT7, SFMBT2, CNIH1, HABP4, RND1, TRIM50, WNT3, SYCE1, LRRC8A, GABRA3, BLVRA, TPGS2, UGP2, ANK1, ISG15, GLRB, TMC2, RALGDS, BSG, CPE, PIGZ, PI4K2A, LAMP1,
VTA1, CRISP2, ETNK2, TEAD4, FAM174C, OLIG2, NDUFS1, ITGA10, PDZD7, BRSK1, TLR1, CTSB, TMEM41B, PLK3, KGD4, PAX8, CHGA, GJD2, GNPDA2, ESRRG, MEI1, ENTPD8, SEMA3A, ESYT1, ANAPC2,
LRRC1, FGF6, RRAGC, TUBA1B, NOG, GLB1L, P2RY2, LITAF, CA8, PIP4P1, ASB10, STK17B, ABHD8, LANCL1, SLC20A1, ABCA3, LGR5, ADAM7, WHRN, ELOVL1, NPC1L1, ERICH6, ARHGEF12, SLC25A11, BPI,
PLEKHB2, SARS1, SLC22A24, MEFV, SIK3, ENTPD3, AIRE, MRM3, ARRB1, CNGB3, SLC16A3, C14orf180, GPR6, VWA5B2, OGFOD3, DMRT3, FBXO2, PLAC8, S100A6, CNR2, PTGER2, TBC1D4, GEM, OSER1, ABCC12,
SPACA4, ORMDL2, STIL, PLP1, RND3, DAD1, CHCHD10, FOXD2, KANK4, BFSP1, THTPA, TMEM50B, ANKFN1, SERPINE2, NCOA7, SH3BP5L, FBXO44, SYNGR1, OR4K1, CD1D, ZNF503, SHC3, ATP5MF, CLCN6, FDPS,
ETHE1, SLC7A10, TTLL1, PYY, PNMA5, LTO1, ADGRG6, TMEM120B, SLC9A1, MATN3, CDC42EP3, SLC22A16, ETFRF1, MACROH2A2, E2F3, TRAPPC4, TSPYL4, GPX4, LRP3, KREMEN2, RINL, DYNLT5, DNAJC21, TNFRSF8, GIPC2,
TFPI2, CUX2, CPTP, LRRC49, HS6ST2, GPR174, DCK, PLK4, VGF, IQCH, TSC22D1, GABRQ, DNMBP, STAC2, FKBP2, ZDHHC9, DDHD1, OTX1, LYPD4, DYNC1LI2, IL2RG, ADGRG2, PPP1R3A, BPGM, ZNF385A,
MCM9, CEP170B, FHOD3, PRDX2, CCL1, GHRH, ZNF175, CDHR2, SCYL1, NMUR1, ITFG1, RANGAP1, CD79B, MSLN, CFAP263, PLA2G6, DNAI7, COX6A1, SZRD1, KIF1A, KLHDC2, DYNC1I1, ATXN2, ANXA4, ALPK2,
SCP2D1, GSR, ACP7, ARFGEF2, CST9L, TMIGD1, SLC12A3, GPANK1, SOD1, ATP1B3, UBAP2, CSTF2, GOLT1B, ESRRB, GPR55, GHDC, BBC3, C1orf162, KDELR2, MSL1, CABCOCO1, MAP3K9, EPM2A, NDUFB8, FGF19,
HSPA5, MAPT, ATP8B2, ATP1B4, RHOG, ZBED5, MYH14, YIF1A, MAN1B1, FNBP1, SACK1E, BTNL9, MOGS, WWOX, ACLY, HOXD9, TMEM163, ZDHHC19, LPIN1, PAK1, PTN, OPRL1, FGF7, YARS2, BNC2,
SH2D1B, IDO1, CD180, FKBP11, EEIG1, GPX5, ITGB4, S1PR4, CD48, ATF4, SLIRP
